Organism: Homo sapiens
Source: Harmonizome dataset OMIM Gene-Disease Associations
Set type: phenotype
Association: gene-phenotype associations by literature evidence for phenotype-causing gene mutations
Measurement: association by literature curation

Genes (1):
- TP53 (tumor protein p53)

Gene set: hepatocellular carcinoma
A primary malignant neoplasm of epithelial liver cells. It ranges from a well-differentiated tumor with EPITHELIAL CELLS indistinguishable from normal HEPATOCYTES to a poorly differentiated neoplasm. The cells may be uniform or markedly pleomorphic, or form GIANT CELLS. Several classification schemes have been suggested.. Tumors or cancer of the LIVER.|A malignant tumor that arises from hepatocytes. Hepatocellular carcinoma is relatively rare in the United States but very common in all African countries south of the Sahara and in Southeast Asia. Most cases are seen in patients over the age of 50 years, but this tumor can also occur in younger individuals and even in children. Hepatocellular carcinoma is more common in males than females and is associated with hepatitis B, hepatitis C, chronic alcohol abuse and cirrhosis. Serum elevation of alpha-fetoprotein occurs in a large percentage of patients with hepatocellular carcinoma. Grossly, hepatocellular carcinoma may present as a single mass, as multiple nodules, or as diffuse liver involvement. Microscopically, there is a wide range of differentiation from tumor to tumor (well differentiated to poorly differentiated tumors). Hepatocellular carcinomas quickly metastasize to regional lymph nodes and lung. The overall median survival of untreated liver cell carcinoma is about 4 months. The most effective treatment of hepatocellular carcinoma is complete resection of the tumor. Lately, an increasing number of tumors have been treated with liver transplantation. --2002|A malignant tumor that arises from hepatocytes. Hepatocellular carcinoma is relatively rare in the United States but very common in all African countries south of the Sahara and in Southeast Asia. Most cases are seen in patients over the age of 50 years, but this tumor can also occur in younger individuals and even in children. Hepatocellular carcinoma is more common in males than females and is associated with hepatitis B, hepatitis C, chronic alcohol abuse and cirrhosis. Serum elevation of alpha-fetoprotein occurs in a large percentage of patients with hepatocellular carcinoma. Grossly, hepatocellular carcinoma may present as a single mass, as multiple nodules, or as diffuse liver involvement. Microscopically, there is a wide range of differentiation from tumor to tumor (well differentiated to poorly differentiated tumors). Hepatocellular carcinomas quickly metastasize to regional lymph nodes and lung. The overall median survival of untreated liver cell carcinoma is about 4 months. The most effective treatment of hepatocellular carcinoma is complete resection of the tumor. Lately, an increasing number of tumors have been treated with liver transplantation. (Experimental Factor Ontology, EFO_0000182)
Link: http://www.omim.org/entry/114550
